Relations of Homo sapiens EVA1B in curated interaction databases, through Pathway Commons

EVA1B interacts with ACP2 (BioGRID) [PMID 33961781]; ACVR2A (BioGRID) [PMID 33961781]; ANXA1 (IntAct) [PMID 32814053]; AREL1 (BioGRID) [PMID 33961781]; ATP13A1 (BioGRID) [PMID 33961781]; AXL (BioGRID) [PMID 33961781]; C1QL1 (BioGRID) [PMID 33961781]; C2CD2L (BioGRID) [PMID 33961781]; CA14 (IntAct/BioGRID) [PMID 28514442, 33961781]; CALR (IntAct) [PMID 32814053]; CCDC51 (BioGRID) [PMID 33961781]; CDKAL1 (BioGRID) [PMID 33961781]; CHUK (BioGRID) [PMID 33961781]; CNTNAP1 (BioGRID) [PMID 33961781]; CYB5B (BioGRID) [PMID 31536960]; CYP51A1 (BioGRID) [PMID 33961781]; CYSRT1 (IntAct) [PMID 32296183]; DCAKD (BioGRID) [PMID 33961781]; DDR1 (BioGRID) [PMID 33961781]; DHRS7 (BioGRID) [PMID 33961781]; DLK1 (IntAct/BioGRID) [PMID 28514442, 33961781]; DLST (IntAct) [PMID 32814053]; EFNB1 (BioGRID) [PMID 33961781]; FRMD5 (BioGRID) [PMID 33961781]; GHITM (BioGRID) [PMID 33961781].
EVA1B interacts with GNB1L (BioGRID) [PMID 33961781]; GPR50 (BioGRID) [PMID 33961781]; GRAMD1A (BioGRID) [PMID 33961781]; HCCS (BioGRID) [PMID 33961781]; HMGCR (BioGRID) [PMID 33961781]; HOXA1 (IntAct/BioGRID) [PMID 32296183]; KLHL42 (BioGRID) [PMID 33961781]; LEMD3 (BioGRID) [PMID 33961781]; MCM10 (BioGRID) [PMID 33961781]; MPZL1 (BioGRID) [PMID 33961781]; NAGK (BioGRID) [PMID 33961781]; NECAP2 (BioGRID) [PMID 33961781]; NEK7 (IntAct) [PMID 32814053]; NRP1 (BioGRID) [PMID 33961781]; NUP35 (BioGRID) [PMID 33961781]; PDPN (BioGRID) [PMID 33961781]; PDZD8 (BioGRID) [PMID 33961781]; PNPLA6 (BioGRID) [PMID 33961781]; POM121 (BioGRID) [PMID 33961781]; POM121C (BioGRID) [PMID 33961781]; PPIL2 (BioGRID) [PMID 33961781]; PTPRK (BioGRID) [PMID 33961781]; PTRH2 (BioGRID) [PMID 33961781]; RECQL (BioGRID) [PMID 33961781]; RETSAT (BioGRID) [PMID 33961781].
EVA1B interacts with RNF166 (BioGRID) [PMID 33961781]; SACM1L (BioGRID) [PMID 33961781]; SDC2 (BioGRID) [PMID 33961781]; SDC4 (BioGRID) [PMID 33961781]; SGTA (IntAct/BioGRID) [PMID 25416956, 32296183]; SLC25A51 (BioGRID) [PMID 33961781]; SLC27A3 (BioGRID) [PMID 33961781]; SLC37A4 (BioGRID) [PMID 33961781]; SLMAP (BioGRID) [PMID 33961781]; SMAD3 (BioGRID) [PMID 33961781]; SNX27 (BioGRID) [PMID 33961781]; SPTLC2 (BioGRID) [PMID 33961781]; SRPRA (BioGRID) [PMID 33961781]; TBC1D10A (BioGRID) [PMID 33961781]; TBL2 (BioGRID) [PMID 33961781]; TMEM131L (BioGRID) [PMID 33961781]; TMEM201 (BioGRID) [PMID 33961781]; TMEM53 (BioGRID) [PMID 33961781]; TRIM27 (BioGRID) [PMID 33961781]; TSPAN9 (BioGRID) [PMID 33961781]; TYW1 (BioGRID) [PMID 33961781]; VRK2 (BioGRID) [PMID 33961781]; WDR45B (BioGRID) [PMID 33961781].